BL2311 (MLLT3)
Homo sapiens, Harmonizome dataset NURSA Protein Complexes

Set type: protein complex
Association: protein-protein complex associations by identification of protein in complex recovered using IP-MS
Measurement: protein complex by immuno-precipitation followed by mass spectrometry

Genes (71):
HSPA2, PBRM1, RPS8, ZNF609, EXOSC6, KIF14, B4GALNT3, CCNT1, HSP90AB1, TUBB2A, UBQLN1, CIT, MSH6, RPL7, GTF2IRD2B, MIDEAS, CTBP2, RERE, AFF1, HSPA6, XRCC6, EIF4A1, HSPA8, RFC4, AFF4,
NAT10, TOP2A, ELL2, FHL3, USP32, TUBA1C, DDX17, SPATA31G1, EXOSC9, RFC5, RPLP0, TAF6, DNTTIP1, RPL13, TUBB, RUVBL2, RECQL, SMARCA5, IWS1, ISX, MLLT3, TUBA3E, CBR1, DHX34, HDAC1,
HSPB1, HSPA1B, POLDIP3, NUCLEOLIN, LMNA, TUBB6, PGAM5, TUBB4B, NUMA1, DLST, MTREX, FGR, MKI67, ESCO2, TOP2B, RPL8, RPS3A, DGKZ, MLLT1, C4B, HSPA5
